Organism: Danio rerio
Source: FishEnrichr library Phenotype GeneRIF
Set type: genes linked to the term through PubMed papers that mention both

Genes (9):
vrtn jdp2b bmp2b 192346 gpc4 dcaf7 eng prdx1 coasy

Set: regulation of BMP signaling pathway
